Wnt signaling pathway (Wnt pathway)
Therapeutic Target Database, clinical trial target



Drugs by highest clinical status
Phase 2/3: SM04554 (modulator)
Phase 2: SM-04690 (modulator)
Phase 1/2: CWP232291 (inhibitor)
Phase 1: SM08502 (inhibitor); SM04755 (modulator)
